Disease: brain glioblastoma multiforme
Species: Caenorhabditis elegans
Database: Alliance of Genome Resources disease annotations
Description: A brain glioma that has material basis in abnormally proliferating cells derives from glial cells, has symptom seizure, headaches, nausea and vomiting, memory loss, changes to personality, mood or concentration; and localized neurological problems.
Identifier: DOID:3073
Synonyms: brain glioblastoma; glioblastoma multiforme of brain
Parent terms: is a brain glioma; is a glioblastoma
Evidence codes: IEA electronic annotation

Associated genes (2):
- eef-2 (Elongation factor 2): marker via orthology, IEA based on EEF2 (Hsa)
- ncam-1 (NCAM (neural cell adhesion molecule) homolog): marker via orthology, IEA based on NCAM1 (Hsa)
